# rRNA 2'-O-ribose methylation guide activity

Organism: Saccharomyces cerevisiae S288C
Source: Gene Ontology annotations
Aspect: molecular function
Evidence codes: IDA direct assay; IGI genetic interaction; IMP mutant phenotype; ISM sequence model

Specifies the site of 2'-O-ribose methylation in an rRNA molecule by base pairing with a short sequence around the target residue.

Genes annotated directly (38):
- SNR13 (ncRNA): enables, IMP PMID:10024243; ISM PMID:10024243
- SNR24 (ncRNA): enables, IMP PMID:8674114
- SNR39B (ncRNA): enables, IMP PMID:10024243; ISM PMID:10024243
- SNR40 (ncRNA): enables, IMP PMID:10024243; ISM PMID:10024243
- SNR41 (ncRNA): enables, IMP PMID:10024243; ISM PMID:10024243
- SNR47 (ncRNA): enables, IMP PMID:10024243; ISM PMID:10024243
- SNR48 (ncRNA): enables, IMP PMID:10024243; ISM PMID:10024243
- SNR50 (ncRNA): enables, IMP PMID:10024243; ISM PMID:10024243
- SNR51 (ncRNA): enables, IMP PMID:10024243; ISM PMID:10024243
- SNR52 (ncRNA): enables, IMP PMID:10024243; IGI with SPB1 PMID:15546625; IMP PMID:15546625; ISM PMID:10024243
- SNR53 (ncRNA): enables, IMP PMID:10024243; ISM PMID:10024243
- SNR54 (ncRNA): enables, IMP PMID:10024243; ISM PMID:10024243
- SNR55 (ncRNA): enables, ISM PMID:10024243
- SNR56 (ncRNA): enables, IMP PMID:10024243; ISM PMID:10024243
- SNR57 (ncRNA): enables, IMP PMID:10024243; ISM PMID:10024243
- SNR58 (ncRNA): enables, IMP PMID:10024243; ISM PMID:10024243
- SNR59 (ncRNA): enables, ISM PMID:10024243
- SNR60 (ncRNA): enables, IMP PMID:10024243; ISM PMID:10024243
- SNR61 (ncRNA): enables, IMP PMID:10024243; ISM PMID:10024243
- SNR62 (ncRNA): enables, IMP PMID:10024243; ISM PMID:10024243
- SNR63 (ncRNA): enables, IMP PMID:10024243; ISM PMID:10024243
- SNR64 (ncRNA): enables, IMP PMID:10024243; ISM PMID:10024243
- SNR65 (ncRNA): enables, IMP PMID:10024243; ISM PMID:10024243
- SNR66 (ncRNA): enables, IMP PMID:10024243; ISM PMID:10024243
- SNR67 (ncRNA): enables, IMP PMID:10024243; ISM PMID:10024243
- SNR68 (ncRNA): enables, IMP PMID:10024243; ISM PMID:10024243
- SNR69 (ncRNA): enables, IMP PMID:10024243; ISM PMID:10024243
- SNR70 (ncRNA): enables, ISM PMID:10024243
- SNR71 (ncRNA): enables, IMP PMID:10024243; ISM PMID:10024243
- SNR72 (ncRNA): enables, IMP PMID:10024243; IDA PMID:9891049; IMP PMID:9891049; ISM PMID:10024243
- SNR73 (ncRNA): enables, IMP PMID:10024243; IDA PMID:9891049; IMP PMID:9891049; ISM PMID:10024243
- SNR74 (ncRNA): enables, IMP PMID:10024243; IDA PMID:9891049; IMP PMID:9891049; ISM PMID:10024243
- SNR75 (ncRNA): enables, IMP PMID:10024243; IDA PMID:9891049; IMP PMID:9891049; ISM PMID:10024243
- SNR76 (ncRNA): enables, IMP PMID:10024243; IDA PMID:9891049; IMP PMID:9891049; ISM PMID:10024243
- SNR77 (ncRNA): enables, IMP PMID:10024243; IDA PMID:9891049; IMP PMID:9891049; ISM PMID:10024243
- SNR78 (ncRNA): enables, IMP PMID:10024243; IMP PMID:18726517; IDA PMID:9891049; IMP PMID:9891049; 1 more
- SNR79 (ncRNA): enables, IMP PMID:10024243; ISM PMID:10024243
- SNR87 (ncRNA): enables, IMP PMID:16484372

Identifier: GO:0030562
Parent terms: is a rRNA modification guide activity; is a RNA 2'-O-ribose methylation guide activity
